Gene list: GOBP_REGULATION_OF_MITOTIC_RECOMBINATION
Species: Homo sapiens
Database: MSigDB 2026.2.Hs, GO biological process
Description: regulation of mitotic recombination
Exact source: GO:0000019

Members (5):
- ANKLE1 (ankyrin repeat and LEM domain containing 1)
- MRE11 (MRE11 double strand break repair nuclease)
- RAD50 (RAD50 double strand break repair protein)
- TERF2 (telomeric repeat binding factor 2)
- ZSCAN4 (zinc finger and SCAN domain containing 4)
